Organism: Mus musculus
Source: Alliance of Genome Resources disease annotations
Evidence codes: IEA electronic annotation

Associated genes (3):
- Plau (plasminogen activator, urokinase): implicated via orthology, IEA based on PLAU (Hsa)
- Tnc (tenascin C): marker via orthology, IEA based on TNC (Hsa)
- Trem1 (triggering receptor expressed on myeloid cells 1): implicated via orthology, IEA based on Trem1 (Rno)

Disease: pleural empyema
A soft tissue infectious disease that involves accumulation of pus in the pleural cavity as a result of infection within the lung (pneumonia) or a lung abscess spreading into the space. The symptoms include cough, fever, chest pain, sweating and shortness of breath.
Identifier: DOID:3798
Synonyms: abscess of pleural cavity; abscess of thorax; chest empyema; empyema of pleura; empyema of pleura without fistula; empyema with fistula
Parent terms: is a pleural disease; is a Empyema; is a Respiratory Tract Infections
